Organism: Arabidopsis thaliana
Source: AGRIS AtRegNet

Confirmed direct targets, PMID 25533953 (1):
BLH3

Transcription factor: AT1G05380
